Disease: primary angle-closure glaucoma
Species: Caenorhabditis elegans
Database: Alliance of Genome Resources disease annotations
Description: An angle-closure glaucoma characterized by closure of the anterior chamber angle by an intrinsic defect such that aqueous outflow is blocked and the intraocular pressure becomes inappropriately elevated leading to optic nerve damage and visual field loss. Primary angle-closure glaucoma has symptom progressive peripheral vision loss, decreased vision, and pain, redness, and headache in acute cases. Primary angle closure glaucoma can be caused by anatomically narrow angle, defects in the trabecular meshwork, and iris abnormalities. Primary angle-closure glaucoma has a strong genetic component.
Identifier: DOID:1405
Synonyms: HEREDITARY GLAUCOMA, PRIMARY CLOSED-ANGLE; PCAG; primary closed-angle glaucoma
Parent terms: is a angle-closure glaucoma
Evidence codes: IEA electronic annotation

Associated genes (5):
- apc-2 (Anaphase-promoting complex subunit 2): marker via orthology, IEA based on ANAPC2 (Hsa)
- cle-1 (Collagen alpha-1(XVIII) chain;Endostatin domain-containing protein;Fibronectin type-III domain-containing protein): implicated via orthology, IEA based on COL18A1 (Hsa)
- myrf-1 (Myelin regulatory factor homolog 1, N-terminal): implicated via orthology, IEA based on MYRF (Hsa)
- myrf-2 (Myelin regulatory factor homolog 2, N-terminal): implicated via orthology, IEA based on MYRF (Hsa)
- sma-6 (Serine/threonine-protein kinase receptor sma-6): implicated via orthology, IEA based on ACVR1 (Hsa)
